Cell type: Cardiomyocyte, Ventricle
Species: Homo sapiens
Database: CellMarker 2.0
Cell Ontology: CL:0000746
Papers: Maturing heart muscle cells: Mechanisms and transcriptomic insights. Seminars in cell & developmental biology 2021 (PMID 33952430)
Tissue: Ventricle
Condition: normal

Marker genes (1):
- MLC2V: review (PMID 33952430)
